Gene list: HP_PLATELET_ANISOCYTOSIS
Species: Homo sapiens
Database: MSigDB 2026.2.Hs, Human Phenotype Ontology
Description: Platelet anisocytosis. Abnormally increased variability in the size of platelets. [PMID:18065693]
Exact source: HP:0032438

Members (11):
ACTB TUBA8 TPM4 TRPM7 ITGA2B ITGB3 GP1BA GP1BB TUBB1 ACTN1 GFI1B
